Organism: Homo sapiens
Source: DSigDB
Evidence: approved drug, ChEMBL activity

Targets (1):
- KDM4E (lysine demethylase 4E): Potency 31622.8 nM

Compound: Tripelennamine hydrochloride
